# CUCUGAC

Organism: Gallus gallus
Source: miEAA, miRBase Seed family mature

microRNAs (1):
- gga-miR-301b-5p
